lysophosphatidic acid binding
Homo sapiens, Gene Ontology annotations

Binding to lysophosphatidic acid (LPA), a phospholipid derivative that acts as a potent mitogen due to its activation of high-affinity G protein-coupled receptors.

Identifier: GO:0035727
Synonyms: LPA binding
Parent terms: is a phospholipid binding; is a anion binding; is a carbohydrate derivative binding
Aspect: molecular function
Evidence codes: IBA biological aspect of ancestor; IDA direct assay; IEA electronic annotation

Genes annotated directly (8):
- LPAR1 (lysophosphatidic acid receptor 1): enables, IDA PMID:9070858
- VIL1 (villin 1): enables, IDA PMID:19808673
- TPP1 (tripeptidyl peptidase 1): enables, IDA PMID:18317235
- PPT1 (palmitoyl-protein thioesterase 1): enables, IDA PMID:18317235
- GAP43 (growth associated protein 43): enables, IBA; IEA
- PNPLA3 (patatin like domain 3, 1-acylglycerol-3-phosphate O-acyltransferase): enables, IDA PMID:22560221; IEA
- CLN6 (CLN6 transmembrane ER protein): enables, IDA PMID:18317235
- LPAR4 (lysophosphatidic acid receptor 4): enables, IEA
